# Lung_LopezRio06_25genes_SurgeryinEpithelioidMesotheliomas

Organism: Homo sapiens
Source: GeneSigDB
Tissue: Lung
Study organism: Human
Platform: affy_U133A
Source paper: PMID 16540645, SuppTable4a1

Supplemental Table 4a. Top 25 Probe Sets Significantly Associated With Overall Survival After Surgery in Epithelioid Mesotheliomas Only

Genes (23):
- FOXJ3 (forkhead box J3)
- FAM117A (family with sequence similarity 117 member A)
- ENAH (ENAH actin regulator)
- TNIK (TRAF2 and NCK interacting kinase)
- ADH1B (alcohol dehydrogenase 1B (class I), beta polypeptide)
- IL6R (interleukin 6 receptor)
- NDUFB8 (NADH:ubiquinone oxidoreductase subunit B8)
- VCAN (versican)
- NEK2 (NIMA related kinase 2)
- FABP5P11 (fatty acid binding protein 5 pseudogene 11)
- KIAA0040 (KIAA0040)
- COL5A1 (collagen type V alpha 1 chain)
- UBA7 (ubiquitin like modifier activating enzyme 7)
- CCNA1 (cyclin A1)
- CRYBG3 (crystallin beta-gamma domain containing 3)
- CREBL2 (cAMP responsive element binding protein like 2)
- TTLL12 (tubulin tyrosine ligase like 12)
- GMPR (guanosine monophosphate reductase)
- HACD2 (3-hydroxyacyl-CoA dehydratase 2)
- PLXNA3 (plexin A3)
- TUBB3 (tubulin beta 3 class III)
- N4BP2L1 (NEDD4 binding protein 2 like 1)
- PCBP2 (poly(rC) binding protein 2)
